Organism: Schizosaccharomyces pombe
Source: PomBase single-locus phenotype annotations

Genes whose perturbation gives this phenotype (1):
- cwh43 (glycosylceramide biosynthesis protein): cwh43-G753R (amino_acid_mutation, Not assayed or wild type, Other) PMID:30072439

Phenotype: decreased cellular cytidine level
A cell phenotype observed in the vegetative growth phase of the life cycle in which the amount of cytidine measured in the cell is lower than normal.
Identifier: FYPO:0006969
Synonyms: decreased cellular cytidine level during vegetative growth; reduced cellular cytidine level
Parent terms: is a decreased level of substance in cell during vegetative growth
